Organism: Caenorhabditis elegans
Source: WormEnrichr library GO Biological Process GeneRIF
Set type: genes linked to the term through PubMed papers that mention both

Genes (22):
- sup-46 (RRM domain-containing protein)
- fcd-2 (FANCD2)
- hrde-1 (Argonaute protein hrde-1)
- sid-1 (Systemic RNA interference defective protein 1)
- sams-1 (putative S-adenosylmethionine synthase 1)
- ire-1 (Serine/threonine-protein kinase;non-specific serine/threonine protein kinase)
- met-2 (Histone-lysine N-methyltransferase met-2)
- cebp-1 (CCAAT/enhancer-binding protein homolog 1)
- lin-15B (Protein lin-15B)
- blmp-1 (B lymphocyte-induced maturation protein 1 homolog)
- jmjd-1.2 (JmjC domain-containing protein;Lysine-specific demethylase 7 homolog)
- nos-2 (Nanos-type domain-containing protein)
- nos-1 (Nanos-type domain-containing protein)
- nipi-3 (Protein nipi-3)
- fncm-1 (FANCM (Fanconi anemia complex component M) homolog)
- spr-5 (Lysine-specific histone demethylase 1)
- lin-40 (DIOX_N domain-containing protein;ELM2 domain-containing protein)
- morc-1 (ATPase morc-1)
- emb-4 (AAA_12 domain-containing protein;DNA2/NAM7 helicase-like C-terminal domain-containing protein;Intron-binding protein aquarius)
- jmjd-3.1 (JmjC domain-containing protein;Lysine-specific demethylase jmjd-3.1)
- set-2 (Histone-lysine N-methyltransferase set-2)
- daf-7 (Dauer larva development regulatory growth factor daf-7)

Set: regulation of gene expression, epigenetic (GO:0040029)
